# CONOTRUNCAL HEART MALFORMATIONS (disorder)

Organism: Homo sapiens
Source: Enrichr library DisGeNET
Set type: genes associated with a disease
Resource: https://www.disgenet.org

Genes (11):
CFC1, DGCR, GATA6, GDF1, LINC02570, NKX2-5, NKX2-6, PTH, SLC38A3, TBX1, ZFPM2
